Transcription factor: FEZF2 (FEZ family zinc finger 2)
Species: Homo sapiens
Database: ChEA3 tissue library, breast
Content: genes co-expressed with the factor in samples of this tissue

Co-expressed genes (300):
CDC5L, BLTP3A, ZNF638, MEIS2, DPP9, TMEM107, TEX101, RASGEF1C, ADCY10P1, SCAND3, SP8, FCGR2A, PKNOX2, PTP4A1P6, FOXF2, CTC1, RP11-109L13.5, TAF1D, HS3ST4, HES7, CSKMT, SKOR2, C12orf57, NDUFS7, HINT3,
SIAE, TMCO5B, H2AC15, RPL29P28, H2BC3, GSG1L, TCF21, PEBP1P1, H2AC4, GNPTAB, SNHG33, ZFHX3, RP11-54F2.1, H2BC11, TRMT5, H3C3, FSD2, STUM, RPSAP36, H2BC15, H2BC12L, H4C2, RP11-420K14.9, H2BC17, MIGA1,
H3C12, NOP56, RP11-1217F2.9, RPL23AP17, H3C1, H4C11, ZNF354B, CCNG2P1, MAPK9, SBK1, H2AC12, H4C16, H2AC13, RELN, REPS2, HCN1, H3C2, H3C15, H3C14, TSPAN7, UBAP2, FLNC, H4C8, MTRNR2L3, RABGGTB,
AC003002.4, H2BC5, SNHG32, TRO, H2AC1, EPG5, H4C1, H2BP2, BLID, EIF4A2, EFCAB12, B9D2, H2BC4, NUDT19P3, BNC2, KRTAP20-2, RP11-345J4.3, RBBP4P4, CCDC85B, POPDC2, TTI2, ABL2, AC002056.3, CTC-352P4.1, H1-4,
RP11-489M13.1, TOR4A, RPL12P20, PGAP1, AL358113.1, WDR74, H4C3, H2BC1, H2BC12, H3-7, EIF4A1P1, H1-2, RP11-697N18.2, ANKRD30BL, ZNF75A, RNY4P13, RP11-45M22.4, KRTAP17-1, MICA, H2AC17, H3C13, POU3F3, H2AC19, PTCH2, CXXC4,
BANF1P3, AP000281.1, OAZ2, KRT18P27, CTC-451P13.1, RPL9P7, RPL5P26, H2BC18, ADCY9, FNTAP1, MTRNR2L4, H4C14, RP11-700F16.2, RP11-114H7.1, SOCS5P3, IMPDH1P11, CHCHD2P2, CDC42EP2, FOXB2, DKC1, C10orf55, NOCT, H2AX, NEK6, AC010970.2,
FLG, LOXL4, SACK1A, EIF4A1P10, NT5DC3, AC010522.1, AK4P6, CST4, SSH1, RPL32P35, PFAS, OAZ3, CTD-2132N18.3, AMT, EHD1, OR8B5P, FASTKD4, MINAR2, ST8SIA1, DACT3, AF131216.1, H2BC13, MICAL2, EIF4A1, ALG1L5P,
FOSL1, CTA-331F8.1, GAPDHP55, H3P4, FAT4, RP1-258N20.3, CCAR1, SPRY4, RANBP1, RAB11FIP5, EIF4A1P11, FOXL1, RP11-761B3.1, LRTM1, RP11-731D1.1, ERCC2, BDNF, RP11-1100L3.4, CST2, RIC8B, RP11-20I23.1, AC007204.3, FOXK1, H3C10, ATP6V1G1P6,
DNMBP, F8A2, DISP2, TOX2, TIMM50, FZD2, RHEBP1, DCUN1D3, RP11-180P8.4, CCBE1, RAB4B-EGLN2, SNRPCP19, TMEM160, ARHGEF18, EGR3, DYNLT3P1, TTLL5, PPM1N, CCRL2, H4C13, BYSL, AC078899.1, NDUFA8P1, C19orf48P, LCOR,
DBP, DUSP5, BCDIN3D, RP4-604A21.1, RP11-234B24.5, RP11-7D5.2, C11orf68, AC004945.1, RNASEH2B, AC004980.7, H2AC14, GPR85, BMP8B, MAMLD1, RGMB, RP11-289I10.2, RP11-104G3.7, VDAC1P11, NFKBIE, CAVIN3, BNIP3P1, RPS4XP11, CRIPTOP2, CALM2P1, PPP2R5D,
RP4-560B9.4, PARP4P1, RP11-533K11.1, SUV39H1, RP11-344L21.1, RP11-490H24.5, MTHFD2P1, GPAT2, RP11-427G18.1, HOXC12, MTND3P13, YWHAEP4, MRPS36P1, RPTOR, RP1-139G21.4, CTD-2022H16.3, MTCL1, GAPDHP19, MYOG, KRTAP2-2, RP11-108A14.2, AL135787.1, AC073264.6, AC074338.5, RPGRIP1,
RP11-955H22.4, MIEF2, RP11-302I18.1, ZNF697, CNKSR2, RP11-644F5.12, AC006538.4, RP11-555K12.1, ZSWIM1, RNF150, RP13-582O9.6, HMGB3P30, PHB2, ACTR3BP1, IFITM4P, GARS1P1, ELFN2, PBX2P1, RHOXF1P2, RP11-165N19.2, RP1-223H12.5, TRIM67, RP1-125I3.4, FKRP, CHFR
